zinc ion sensor activity
Sus scrofa, Gene Ontology annotations

Binding to and responding, e.g. by conformational change, to changes in the cellular level of zinc.

Identifier: GO:0106219
Parent terms: is a metal ion sensor activity
Aspect: molecular function
Evidence codes: IEA electronic annotation

Genes annotated directly (1):
- SLC39A4 (solute carrier family 39 member 4): enables, IEA
